Organism: Xenopus tropicalis
Source: Gene Ontology annotations
Aspect: biological process
Evidence codes: IBA biological aspect of ancestor; IEA electronic annotation; ISS sequence or structural similarity

Genes annotated directly (5):
- cartpt (CART prepropeptide): acts upstream of or within, IEA | involved in, IBA
- flcn (folliculin): acts upstream of or within, ISS
- foxo1 (forkhead box O1): acts upstream of or within, ISS; ISS PMID:22510882
- jmy (junction mediating and regulatory protein, p53 cofactor): acts upstream of or within, ISS
- wdr45b (WD repeat domain 45B): acts upstream of or within, ISS

Genes annotated directly: acts upstream of or within, IEA (5):
LOC116406646, cartptl, LOC100492550, MGC145330, LOC116406645

Genes annotated directly: involved in, IBA (12):
pak6, rragc, atg14, pak4, vps41, pak1, lamp2, pak2, rptor, pak3, rragd, rraga

Further genes annotated to more specific terms (31):
asns, atg5, atg7, becn1, eif2ak4, eif2s1, gabarap, gabarapl1, gabarapl2, gcn1, impact, kics2, LOC100496229, map1lc3a, map1lc3b, map1lc3c, mios, nprl2, nprl3, prkag1, prkag2, prkag3, rnf152, samtor, seh1l,
sesn1, sesn2, sesn3, wdr24, wdr59, xpr1

GO term: cellular response to starvation
Any process that results in a change in state or activity of a cell (in terms of movement, secretion, enzyme production, gene expression, etc.) as a result of deprivation of nourishment.
Identifier: GO:0009267
Parent terms: is a cellular response to nutrient levels; is a cellular response to stress; is a response to starvation
Child terms with annotated genes: cellular response to nitrogen starvation (10); cellular response to phosphate starvation (1); cellular response to amino acid starvation (19); cellular response to glucose starvation (5)
